# resistance to chemicals: increased (lactoferricin)

Organism: Candida albicans SC5314
Source: Candida Genome Database phenotype annotations

Genes whose perturbation gives this phenotype (1):
- HOG1 (mitogen-activated protein kinase): null, homozygous diploid, classical genetics PMID:34209722

Parent terms: is a resistance to chemicals: increased
